Transcription factor: BARX2 (BARX homeobox 2)
Species: Homo sapiens
Database: ChEA3 tissue library, hematopoietic
Content: genes co-expressed with the factor in samples of this tissue

Co-expressed genes (300):
THOP1 CALN1 RP11-38O23.4 PCDHA4 ECT2L DUSP14 RP11-551L14.4 WNK3 IGHVII-30-43 RP11-327P2.7 UBE2D4 AC156455.2 PKNOX1 SLC6A16 CDC20B KIFC3 OR51P1P RP11-290L7.3 SLC25A15P1 SYTL2 AC069157.1 RP11-158I3.1 NCAPD2P1 OR5S1P RNFT1P3
OR5D18 RP11-536C10.19 OR5L1 CSN1S2AP RPL23P10 SLC46A1 CYSLTR1 CNTNAP3B RP11-18O11.1 NALCN SCN8A TRABD2A NR1I3 KIAA2012 ZNF43 C2orf92 FOXK1 COPS5P1 ZNF785 OR8V1P RP11-402K9.1 CTD-2258A20.3 FAUP2 KCNJ6 SORCS1
RP11-486M3.2 TMEM266 FCRL3 RP11-385J1.3 KRTAP21-1 CHST12 CTD-2544L4.1 DGKB PTPN3 FAM228B RP11-1267H10.3 SUMF1 KRT18P42 SLC14A2 ADAM5 ZNF471 GPHB5 HTN1 DNAAF1 ADCY2 TMEM120B UTS2B C8orf34 RP11-153I24.5 MRPS5
FAM47E CLCN2 CIROZ ISM2 GALNTL5 SLC25A53 FGF13 HINFP GAS2 MIPOL1 HSPA4L TMEFF1 CH17-60O17.1 PRSS45P DIAPH3 GPR157 AMN1 TIMM8A MYORG CEACAM22P TRIM4 PTPN14 NUBPL GSDMA SCD5
CDH7 RP11-12A20.7 SH2D3A SLC26A11 ZNF519 TPMT SAG WDPCP ZNF429 ZNF486 LIMK1 XAF1 CREB3L1 INSL6 ZBTB8B OR4A44P FBXL18 RP11-177B4.1 KLRD1 AC002069.5 RP11-606M12.1 MARVELD3 TRPC7 RPAP2 KCNH6
NME7 PIGP FRK ZNF786 DEPDC1B TNFRSF19 HSBP1L1 IGFL1P2 CFAP221 MS4A10 TRAPPC13 INTU HTRA4 SERAC1 KIAA1328 NF1P6 LTO1 RP11-260A9.1 MTCYBP10 RP11-210H10__A.1 RP11-217O12.1 GNRHR2 TUBB4BP1 KLHL26 RP11-70K10.2
BCAS4 CCDC90B UNC80 MRPS17P5 KRTAP19-3 ADAMTSL3 ZNF829 LRRN2 VN1R6P DOC2A RP11-1072C15.7 CPT1C AKAP19 RP11-585K6.2 CACNA1A RP11-421N10.1 CFAP57 SALL4P1 RBSN DRC12 PRSS59P COL15A1 AC104297.1 ZNF70 OR2A41P
RP11-88L20.1 SSTR2 EFCAB3 PDE7B HSP90AB7P RP11-570L14.1 SUDS3P1 CDH18 PCDHB1 MRLN RP5-1000K24.2 LRMDA KCNB1 VGLL3 GRAMD4P2 PLA2G12B HECW1 ZNF554 DSG3 ENSAP1 SERPINA12 PLPP2 CACNG8 RP11-536C10.3 RP11-486A14.1
DOCK8-AS1 TOGARAM2 ZNF716 GGT5 CA5A TMPRSS4 PDE11A MRPS17P1 RNF183 NOPCHAP1 PDE6A POTEC IRAK2 CNDP1 TLR7 SLCO1A2 BMPR1A ESRRB IYD PODNL1 ERBB2 PRSS44P APCDD1L ARL10 RP11-286N22.8
MACC1 NUDT9 ACBD7 GPR85 HSFY1P1 ADGRG2 ANKS1B ZNF556 RP11-427P5.2 STARD10 PGC MTCO1P25 DISP2 C4orf36 SLC35E3 CTD-2345H1.1 ABCA9 RP1-107N3.1 FGF1 GRAMD4P3 CNKSR3 ZNF383 RP11-1109M24.12 CTC-459F4.7 CYB5R4
C5AR2 RDH16 CYP3A5 KLHL33 PON3 BNIP3P34 SULT1B1 HELB TMC2 EFCAB12 HNF4G COL20A1 SCAMP4 MGAT4C FBXO15 SPIRE2 ANKS4B RP11-65E10.1 NARF SCN3A DENND2A TMEM169 DCDC1 C5orf15 TSLIG3C
MSANTD1 ZC3H12D TMEM52B GFOD2 CCDC74B C15orf40 WFDC1 FAM221A RP5-937E21.1 ABI2 PPARG RP11-111M22.2 ABAT KCNA7 SHANK1 IGHVII-28-2 SULT1C4 SAPCD2P2 CPLANE1 MYO15A PEX26 CNTNAP3 TMEM212 RP11-325O24.2 RPL7AP23
